glucose-1-phosphate adenylyltransferase activity
Arabidopsis thaliana, Gene Ontology annotations

Catalysis of the reaction: alpha-D-glucose 1-phosphate + ATP = ADP-glucose + diphosphate.

Identifier: GO:0008878
Synonyms: ADGase activity; ADPG pyrophosphorylase activity; ATP:alpha-glucose-1-phosphate adenylyl transferase activity
Parent terms: is a adenylyltransferase activity
Aspect: molecular function
Evidence codes: IBA biological aspect of ancestor; IDA direct assay; IEA electronic annotation; IMP mutant phenotype; ISS sequence or structural similarity

Genes annotated directly (6):
- APL1 (ADP glucose pyrophosphorylase large subunit 1): enables, IDA PMID:18614708; IEA; IBA
- APL4 (Glucose-1-phosphate adenylyltransferase family protein): contributes to, IDA PMID:18614708 | enables, IDA PMID:12748181; IEA; IBA
- ADG1 (ADP glucose pyrophosphorylase 1): enables, IDA PMID:17452341; IDA PMID:18614708; IMP PMID:9680965; IEA; 1 more
- APL3 (Glucose-1-phosphate adenylyltransferase family protein): contributes to, IDA PMID:18614708 | enables, IEA; ISS PMID:8292792
- APL2 (ADPGLC-PPase large subunit): enables, IDA PMID:12748181; IDA PMID:18614708; IEA; IBA; 1 more
- APS2: enables, IEA; IBA
